Gene list: B cell_Colon_Human
Species: Homo sapiens
Database: Harmonizome dataset CellMarker Gene-Cell Type Associations
Description: B cell cell from Colon tissue from Human (CL_0000236) (CellMarker)
Set type: cell type
Association: gene-cell type associations by data aggregation
Measurement: association by data aggregation

Genes (7):
MZB1, HLA-DOB, SELL, MS4A1, CD19, AICDA, IGHA1
